# ACACETIN

Organism: Homo sapiens
Source: DGIdb

Targets (15):
- ALOX5 (arachidonate 5-lipoxygenase): DTC
- CDK8 (cyclin dependent kinase 8): DTC
- CDK9 (cyclin dependent kinase 9): DTC
- CYP1A1 (cytochrome P450 family 1 subfamily A member 1): DTC
- CYP1A2 (cytochrome P450 family 1 subfamily A member 2): DTC
- CYP1B1 (cytochrome P450 family 1 subfamily B member 1): DTC
- CYP2C19 (cytochrome P450 family 2 subfamily C member 19): DTC
- CYP2D6 (cytochrome P450 family 2 subfamily D member 6 (gene/pseudogene)): DTC
- CYP3A4 (cytochrome P450 family 3 subfamily A member 4): DTC
- HIF1A (hypoxia inducible factor 1 subunit alpha): DTC
- NFKB1 (nuclear factor kappa B subunit 1): DTC
- NFKB2 (nuclear factor kappa B subunit 2): DTC
- RAB9A (RAB9A, member RAS oncogene family): DTC
- RELA (RELA proto-oncogene, NF-kB subunit): DTC
- SMAD3 (SMAD family member 3): DTC
